# abnormal keratinocyte proliferation

Organism: Mus musculus (genes given as human orthologs)
Source: Harmonizome dataset MPO Gene-Phenotype Associations
Set type: phenotype
Association: gene-phenotype associations from phenotyping studies of knockout mice
Measurement: association by various assays depending on phenotype

anomaly in the ability of keratinocytes to undergo expansion by cell division (Mammalian Phenotype Ontology, MP_0009582)

Genes (27):
CD151, CDKN1B, CHUK, CST6, CTSV, CYLD, FERMT1, GRHL3, IL17C, IRF6, ITGB3, KDF1, KLF10, KRT9, LRIG1, PAQR3, PKP3, PPARD, PPP1R13L, RASSF9, RELB, SGPP1, SHARPIN, SHH, SLC27A4,
TNF, TP63

Link: http://www.informatics.jax.org/searches/Phat.cgi?id=MP:0009582
